Organism: Danio rerio
Source: Alliance of Genome Resources disease annotations
Further genes annotated only to more specific terms: 557
Evidence codes: IEA electronic annotation

Associated genes (79):
- braf (B-Raf proto-oncogene, serine/threonine kinase): implicated via orthology, IEA based on BRAF (Hsa)
- ccl38.1 (chemokine (C-C motif) ligand 38, duplicate 1): marker via orthology, IEA based on CCL2 (Hsa)
- ccl38.6 (chemokine (C-C motif) ligand 38, duplicate 6): marker via orthology, IEA based on CCL2 (Hsa)
- ccnd1 (cyclin D1): marker via orthology, IEA based on Ccnd1 (Rno)
- ccnd2a (cyclin D2, a): marker via orthology, IEA based on CCND2 (Hsa) | implicated via orthology, IEA based on CCND2 (Hsa)
- ccnd2b (cyclin D2, b): implicated via orthology, IEA based on CCND2 (Hsa) | marker via orthology, IEA based on CCND2 (Hsa)
- ccne1 (cyclin E1): marker via orthology, IEA based on Ccne1 (Rno)
- ccng1 (cyclin G1): implicated via orthology, IEA based on CCNG1 (Hsa)
- cd44a (CD44 molecule (IN blood group) a): marker via orthology, IEA based on CD44 (Hsa)
- cd44b (CD44 molecule (IN blood group) b): marker via orthology, IEA based on CD44 (Hsa)
- ces2a (carboxylesterase 2a): marker via orthology, IEA based on Ces1d (Rno)
- chd4a (chromodomain helicase DNA binding protein 4a): implicated via orthology, IEA based on CHD4 (Hsa)
- chd4b (chromodomain helicase DNA binding protein 4b): implicated via orthology, IEA based on CHD4 (Hsa)
- chuk (component of inhibitor of nuclear factor kappa B kinase complex): implicated via orthology, IEA based on CHUK (Hsa)
- cks1b (CDC28 protein kinase regulatory subunit 1B): implicated via orthology, IEA based on CKS1 (Sce)
- cks2 (CDC28 protein kinase regulatory subunit 2): implicated via orthology, IEA based on CKS1 (Sce)
- cxcl12a (C-X-C motif chemokine ligand 12a): marker via orthology, IEA based on CXCL12 (Hsa)
- cxcl12b (C-X-C motif chemokine ligand 12b): marker via orthology, IEA based on CXCL12 (Hsa)
- cxcl8a (C-X-C motif chemokine ligand 8a): implicated via orthology, IEA based on CXCL8 (Hsa)
- cxcl8b.1 (C-X-C motif chemokine ligand 8b, tandem duplicate 1): implicated via orthology, IEA based on CXCL8 (Hsa)
- cxcl8b.3 (C-X-C motif chemokine ligand 8b, tandem duplicate 3): implicated via orthology, IEA based on CXCL8 (Hsa)
- cxcr4a (C-X-C motif chemokine receptor 4a): implicated via orthology, IEA based on CXCR4 (Hsa)
- cxcr4b (C-X-C motif chemokine receptor 4b): implicated via orthology, IEA based on CXCR4 (Hsa)
- daxx (death domain associated protein): implicated via orthology, IEA based on DAXX (Hsa)
- ddr1 (discoidin domain receptor tyrosine kinase 1): implicated via orthology, IEA based on DDR1 (Hsa)
- ddr2a (discoidin domain receptor tyrosine kinase 2a): implicated via orthology, IEA based on DDR2 (Hsa)
- ddr2b (discoidin domain receptor tyrosine kinase 2b): implicated via orthology, IEA based on DDR2 (Hsa)
- dock6 (dedicator of cytokinesis 6): implicated via orthology, IEA based on DOCK6 (Hsa)
- errfi1a (ERBB receptor feedback inhibitor 1a): marker via orthology, IEA based on Errfi1 (Rno)
- fbxw7 (F-box and WD repeat domain containing 7): marker via orthology, IEA based on FBXW7 (Hsa)
- fgfr1a (fibroblast growth factor receptor 1a): marker via orthology, IEA based on FGFR1 (Hsa)
- fgfr1b (fibroblast growth factor receptor 1b): marker via orthology, IEA based on FGFR1 (Hsa)
- fosl2 (FOS like 2, AP-1 transcription factor subunit): implicated via orthology, IEA based on FOSL2 (Hsa)
- fosl2l (FOS like 2, AP-1 transcription factor subunit like): implicated via orthology, IEA based on FOSL2 (Hsa)
- gpc3 (glypican 3): marker via orthology, IEA based on GPC3 (Hsa)
- gpt (glutamic--pyruvic transaminase): marker via orthology, IEA based on GPT (Hsa)
- gpt2 (glutamic--pyruvic transaminase 2): marker via orthology, IEA based on GPT2 (Hsa)
- hmbsb (hydroxymethylbilane synthase, b): marker via orthology, IEA based on Hmbs (Rno)
- ikbkb (inhibitor of nuclear factor kappa B kinase subunit beta): implicated via orthology, IEA based on IKBKB (Hsa)
- ikbkg (inhibitor of nuclear factor kappa B kinase regulatory subunit gamma): implicated via orthology, IEA based on IKBKG (Hsa)
- il10 (interleukin 10): marker via orthology, IEA based on IL10 (Hsa)
- iqsec1a (IQ motif and Sec7 domain ArfGEF 1a): implicated via orthology, IEA based on IQSEC1 (Hsa)
- iqsec1b (IQ motif and Sec7 domain ArfGEF 1b): implicated via orthology, IEA based on IQSEC1 (Hsa)
- jak2a (Janus kinase 2a): marker via orthology, IEA based on JAK2 (Hsa), Jak2 (Rno)
- jak2b (Janus kinase 2b): marker via orthology, IEA based on JAK2 (Hsa), Jak2 (Rno)
- map2k7 (mitogen-activated protein kinase kinase 7): marker via orthology, IEA based on MAP2K7 (Hsa)
- mir200b (microRNA 200b): marker via orthology, IEA based on MIR200B (Hsa)
- mir200c (microRNA 200c): marker via orthology, IEA based on MIR200C (Hsa)
- mir223 (microRNA 223): marker via orthology, IEA based on MIR223 (Hsa)
- mpl (MPL proto-oncogene, thrombopoietin receptor): marker via orthology, IEA based on MPL (Hsa)
- mre11a (MRE11 homolog A, double strand break repair nuclease): implicated via orthology, IEA based on MRE11 (Sce)
- nras (NRAS proto-oncogene, GTPase): implicated via orthology, IEA based on NRAS (Hsa)
- pcna (proliferating cell nuclear antigen): marker via orthology, IEA based on Pcna (Rno)
- pmp22a (peripheral myelin protein 22a): marker via orthology, IEA based on Pmp22 (Rno)
- pmp22b (peripheral myelin protein 22b): marker via orthology, IEA based on Pmp22 (Rno)
- rictora (RPTOR independent companion of MTOR, complex 2 a): marker via orthology, IEA based on RICTOR (Hsa)
- rictorb (RPTOR independent companion of MTOR, complex 2b): marker via orthology, IEA based on RICTOR (Hsa)
- serpina10a (serpin peptidase inhibitor, clade A (alpha-1 antiproteinase, antitrypsin), member 10a): marker via orthology, IEA based on Serpina10 (Rno)
- serpina10b (serpin peptidase inhibitor, clade A (alpha-1 antiproteinase, antitrypsin), member 10b): marker via orthology, IEA based on Serpina10 (Rno)
- setd2 (SET domain containing 2, histone lysine methyltransferase): marker via orthology, IEA based on SETD2 (Hsa)
- si:ch211-217a12.1 (si:ch211-217a12.1): marker via orthology, IEA based on GPT (Hsa)
- slc3a2b (solute carrier family 3 member 2b): marker via orthology, IEA based on Slc3a2 (Rno)
- slco1d1 (solute carrier organic anion transporter family, member 1D1): marker via orthology, IEA based on SLCO1B1 (Hsa)
- slco1e1 (solute carrier organic anion transporter family, member 1E1): marker via orthology, IEA based on SLCO1B1 (Hsa)
- slco1f1 (solute carrier organic anion transporter family, member 1F1): marker via orthology, IEA based on SLCO1B1 (Hsa)
- slco1f2 (solute carrier organic anion transporter family, member 1F2): marker via orthology, IEA based on SLCO1B1 (Hsa)
- slco2b1 (solute carrier organic anion transporter family, member 2B1): marker via orthology, IEA based on SLCO2B1 (Hsa)
- slit2 (slit homolog 2 (Drosophila)): marker via orthology, IEA based on Slit2 (Rno)
- smad4a (SMAD family member 4a): marker via orthology, IEA based on SMAD4 (Hsa)
- smad4b (SMAD family member 4b): marker via orthology, IEA based on SMAD4 (Hsa)
- src (SRC proto-oncogene, non-receptor tyrosine kinase): marker via orthology, IEA based on SRC (Hsa)
- syt13 (synaptotagmin XIII): marker via orthology, IEA based on Syt13 (Rno)
- tgfbr2a (transforming growth factor beta receptor 2a): marker via orthology, IEA based on Tgfbr2 (Rno)
- tgfbr2b (transforming growth factor beta receptor 2b): marker via orthology, IEA based on Tgfbr2 (Rno)
- vegfaa (vascular endothelial growth factor Aa): marker via orthology, IEA based on VEGFA (Hsa)
- vegfab (vascular endothelial growth factor Ab): marker via orthology, IEA based on VEGFA (Hsa)
- xrcc1 (X-ray repair complementing 1): marker via orthology, IEA based on XRCC1 (Hsa)
- zgc:158423 (zgc:158423): marker via orthology, IEA based on Slc3a2 (Rno)
- zgc:86839 (zgc:86839): implicated via orthology, IEA based on CKS1 (Sce)

Disease: liver cancer
A hepatobiliary system cancer that is located in the liver.
Identifier: DOID:3571
Synonyms: ca liver - primary; cancer of liver; hepatic cancer; malignant hepato-biliary neoplasm; malignant neoplasm of liver; malignant neoplasm of liver, not specified as primary or secondary
Parent terms: is a hepatobiliary system cancer; is a endocrine gland cancer; is a Liver Neoplasms
Child terms with annotated genes: liver carcinoma (597); hepatoblastoma (22)
